Organism: Mus musculus
Source: RegNetwork

Targets (5):
- Cdkn2b (cyclin dependent kinase inhibitor 2B)
- Myc (Myc proto-oncogene, bHLH transcription factor)
- Sp1 (trans-acting transcription factor 1)
- Crebbp (CREB binding protein)
- Irf8 (interferon regulatory factor 8)

Regulator: Zbtb17 (zinc finger and BTB domain containing 17)
